cobalamin 5'-phosphate synthase activity
Pseudomonas aeruginosa PAO1, Gene Ontology annotations

Catalysis of the reaction: adenosylcobinamide-GDP + alpha-ribazole-5'-phosphate = adenosylcobalamin-5'-phosphate + GMP.

Identifier: GO:0008818
Parent terms: is a phosphotransferase activity, for other substituted phosphate groups
Aspect: molecular function
Evidence codes: IEA electronic annotation

Genes annotated directly (1):
- cobS: enables, IEA
